Organism: Homo sapiens
Source: Enrichr library Rummagene signatures
Set type: gene sets mined from supplementary tables of open-access papers
Resource: https://rummagene.com/

Labelled up (22):
- FOSB (FosB proto-oncogene, AP-1 transcription factor subunit)
- TSPOAP1 (TSPO associated protein 1)
- APOE (apolipoprotein E)
- ALDOC (aldolase, fructose-bisphosphate C)
- APLP1 (amyloid beta precursor like protein 1)
- ACP3 (acid phosphatase 3)
- PPP1R15A (protein phosphatase 1 regulatory subunit 15A)
- ITGB7 (integrin subunit beta 7)
- MT2A (metallothionein 2A)
- CD84 (CD84 molecule)
- ACY3 (aminoacylase 3)
- ISYNA1 (inositol-3-phosphate synthase 1)
- PRTN3 (proteinase 3)
- ARMC5 (armadillo repeat containing 5)
- CSRNP1 (cysteine and serine rich nuclear protein 1)
- NTRK3 (neurotrophic receptor tyrosine kinase 3)
- MASP1 (MBL associated serine protease 1)
- LYZ (lysozyme)
- MT1X (metallothionein 1X)
- TRIB1 (tribbles pseudokinase 1)
- FOS (Fos proto-oncogene, AP-1 transcription factor subunit)
- HSPG2 (heparan sulfate proteoglycan 2)

Gene list: PMC7794586-41467 2020 20460 MOESM8 ESM.xlsx-TargetScan7 - Mir146A5P targets-Up In Rs2431697 KO
Study: PMC7794586
